Organism: Homo sapiens
Source: ChEA3 tissue library, liver
Content: genes co-expressed with the factor in samples of this tissue

Co-expressed genes (300):
ANKIB1, ZNF827, RABGAP1, CCNI, PRDM4, SAMTOR, CNOT6, MAML2, SLC38A1, AKAP10, WAC, PHF20, KIAA0753, RNF145, MARVELD1, SH3GLB1, CCDC6, STK24, RFX7, BTBD7, OSR1, GSK3B, ADAM17, CBX1, TP53BP1,
CTBP2, BBX, ESYT2, FZD1, UBASH3B, ADAM10, DENND4C, TMEM43, C4orf46, RPL15, EXOC1, ERCC6, PIP5K1A, CDYL, SMARCE1, TMTC2, DESI2, TEX10, WDR35, TRIP12, DYNC1I2, KCTD10, NSD3, ZMYM4, CAND1,
TOP2B, EMSY, SMARCC1, TRERF1, OXSR1, JHY, ELF4, TCF12, FUT8, GALNT7, MORF4L1, CDK19, POLR2M, RECK, VGLL4, RPL6, AP2B1, ZFR, TASOR, DPP8, ZSCAN12, RCC2, GTF3C4, SLC71A2, SPIN1,
LSM14A, LATS1, RBMS2, KDM5B, ZBTB4, ARMC2, IKZF2, SMARCA5, E2F3, PIAS1, ZNF146, TGFBRAP1, MCMBP, CEP97, XRN2, CDCA7L, TBC1D20, SLK, WASF2, RP11-366M4.11, RASA1, CUX1, CAB39, RP11-686D22.7, DYM,
BAG5, PUM1, EIF4G2, FAM117B, PRKCI, VPS41, UBXN7, ZNF398, GOPC, DOCK11, SCRN1, KDM3B, ASAP2, SP1, VLDLR, SRGAP2, CMTM3, RCOR1, MAPK1IP1L, NEK11, ARHGEF10, POLR2B, BAZ1B, TES, GPSM2,
CSRNP2, TFCP2, CHD3, WWC3, MINDY2, NFYA, GPATCH8, ZNF501, RALGAPB, SINHCAF, SLFN12, ZNF286A, BNC2, PTBP3, UBE2Z, NSMAF, ZNHIT6, BTF3L4, PHC1, IFI16, YEATS2, KLHL9, ATP2B4, RPL26, DNM1L,
NIN, CHD8, ZFP62, MAP1B, MAP3K12, SUPT16H, PPP4R1, DHX40, NACA, CMKLR2, DDX50, R3HCC1L, COPG2, PDCD6IP, SENP1, ZBTB26, BEND6, RAB3GAP1, PPP2R3A, TPBG, DSG2, RUNX1, DHX15, MATR3, CPSF6,
CBL, HMGXB4, RNF41, PPP1R12A, ZSCAN25, TNPO1, ZBED5, DDX20, HNRNPA1, YBX3, REST, ZBTB6, PLAAT5, RNF169, TNKS2, VPS35L, SEPTIN2, SETD2, SIN3A, RSF1, FGD6, RPGRIP1L, MEX3C, BCLAF1, ZNF607,
RPS4X, CFAP184, ZNF532, EIF3L, GLI3, ZNF292, VAMP3, PTPN14, TPR, PTP4A2, RP11-382A20.3, TBX18, CCT2, PLA2G4A, KCTD8, GRHL2, APPBP2, CNOT2, SRGAP2C, PCNX4, ZNF436, MAP3K1, TMEM131, VIRMA, RP11-339B21.8,
PHKA1, HEG1, YWHAQ, IQCB1, SEMA5A, KDM1A, DCAF16, NAP1L4, VANGL1, THAP12, SLC25A12, CCDC80, VEZT, FOXJ3, ZNF207, ZSCAN9, CAPRIN1, TLCD5, WDR48, FBXO30, SEMA3C, SPTLC2, KCNIP4, MAP4K5, DYNC2H1,
ZNF644, TGM1, RNMT, TPT1, PURB, DSC3, CNPY4, NIPBL, CDKN2B, RNF38, PMS2, VGLL3, CCNG2, TBC1D5, RBM12, FER, LARS1, SCAF11, ZNF317, RPLP0, LAYN, COG5, NEK7, PHC1P1, FAR1,
MACROH2A1, EXOC4, ZFC3H1, FBN1, S100PBP, ANXA8L1, HEATR1, SPEG, MTMR2, CAMSAP2, CBX5, PTGES, EEF1G, MAT2A, STAG1, TMOD4, AQR, CHIC1, NPEPPS, SLC37A3, SLITRK6, RAC1, ZBED4, SYNCRIP, IGSF10

Transcription factor: VEZF1 (vascular endothelial zinc finger 1)
